# cellular response to heat

Organism: Homo sapiens
Source: Harmonizome dataset GO Biological Process Annotations 2025
Set type: biological process
Association: gene-biological process associations from curated gene annotations
Measurement: association by literature curation

Any process that results in a change in state or activity of a cell (in terms of movement, secretion, enzyme production, gene expression, etc.) as a result of a heat stimulus, a temperature stimulus above the optimal temperature for that organism. (Gene Ontology, GO_0034605)

Genes (37):
- ANO1 (anoctamin 1)
- ATXN3 (ataxin 3)
- BAG3 (BAG cochaperone 3)
- CLPB (ClpB family mitochondrial disaggregase)
- DAXX (death domain associated protein)
- DHX36 (DEAH-box helicase 36)
- DNAJB1 (DnaJ heat shock protein family (Hsp40) member B1)
- EEF1D (eukaryotic translation elongation factor 1 delta)
- FGF1 (fibroblast growth factor 1)
- HDAC6 (histone deacetylase 6)
- HIKESHI (heat shock protein nuclear import factor hikeshi)
- HMOX1 (heme oxygenase 1)
- HSBP1 (heat shock factor binding protein 1)
- HSBP1L1 (heat shock factor binding protein 1 like 1)
- HSF1 (heat shock transcription factor 1)
- HSP90AA1 (heat shock protein 90 alpha family class A member 1)
- HSP90AB1 (heat shock protein 90 alpha family class B member 1)
- HSPA1A (heat shock protein family A (Hsp70) member 1A)
- HSPA1B (heat shock protein family A (Hsp70) member 1B)
- HSPA6 (heat shock protein family A (Hsp70) member 6)
- HTRA2 (HtrA serine peptidase 2)
- IER5 (immediate early response 5)
- IL1A (interleukin 1 alpha)
- MAPT (microtubule associated protein tau)
- PDCD6 (programmed cell death 6)
- PRKCA (protein kinase C alpha)
- RBBP7 (RB binding protein 7, chromatin remodeling factor)
- SLU7 (spliceosome associated SLU7)
- SUMO1 (small ubiquitin like modifier 1)
- TCIM (transcriptional and immune response regulator)
- THBS1 (thrombospondin 1)
- TPR (translocated promoter region, nuclear basket protein)
- TRPV1 (transient receptor potential cation channel subfamily V member 1)
- TRPV4 (transient receptor potential cation channel subfamily V member 4)
- VCP (valosin containing protein)
- YWHAE (tyrosine 3-monooxygenase/tryptophan 5-monooxygenase activation protein epsilon)
- ZFAND1 (zinc finger AN1-type containing 1)

Link: http://amigo.geneontology.org/amigo/term/GO:0034605
